Organism: Homo sapiens
Source: Harmonizome dataset Pathway Commons Protein-Protein Interactions
Set type: interacting protein
Association: protein-protein associations from low-throughput or high-throughput protein-protein interaction data
Measurement: association by data aggregation

Genes (4):
- GRN (granulin precursor)
- HNF4A (hepatocyte nuclear factor 4 alpha)
- UBE3A (ubiquitin protein ligase E3A)
- ONECUT1 (one cut homeobox 1)

Gene set: TAT
tyrosine aminotransferase. This nuclear gene encodes a mitochondrial protein tyrosine aminotransferase which is present in the liver and catalyzes the conversion of L-tyrosine into p-hydroxyphenylpyruvate. Mutations in this gene cause tyrosinemia (type II, Richner-Hanhart syndrome), a disorder accompanied by major skin and corneal lesions, with possible mental retardation. A regulator gene for tyrosine aminotransferase is X-linked. [provided by RefSeq, Jul 2008] (NCBI Entrez Gene Database, 6898)
Link: http://www.ncbi.nlm.nih.gov/gene/6898
